# branching involved in ureteric bud morphogenesis

Organism: Bos taurus
Source: Gene Ontology annotations
Aspect: biological process
Evidence codes: IEA electronic annotation; ISS sequence or structural similarity

The process in which the branching structure of the ureteric bud is generated and organized. The ureteric bud is an epithelial tube that grows out from the metanephric duct. The bud elongates and branches to give rise to the ureter and kidney collecting tubules.

Genes annotated directly (5):
- BMP4 (bone morphogenetic protein 4): involved in, IEA; ISS
- CITED1 (Cbp/p300 interacting transactivator with Glu/Asp rich carboxy-terminal domain 1): involved in, ISS
- FGF2 (fibroblast growth factor 2): involved in, IEA; ISS
- HOXA11 (homeobox A11): involved in, ISS
- TCF21 (transcription factor 21): involved in, ISS

Genes annotated directly: involved in, IEA (5):
PAX2, WT1, HS3ST3B1, TMEM59L, HS3ST3A1

Further genes annotated to more specific terms (1):
FGF1

Identifier: GO:0001658
Synonyms: ureteric bud branching
Parent terms: is a branching morphogenesis of an epithelial tube; part of ureteric bud morphogenesis
Child terms with annotated genes: branch elongation involved in ureteric bud branching (1)
